IFT122 (Homo sapiens): relations recorded in curated interaction databases

IFT122 interacts with AFG2B (BioGRID) [PMID 33961781]; ARHGEF16 (IntAct/BioGRID) [PMID 28514442, 33961781]; ATG7 (BioGRID) [PMID 33961781]; ATXN7L1 (BioGRID) [PMID 33961781]; B4GALT2 (BioGRID) [PMID 33961781]; BAG2 (BioGRID) [PMID 33961781]; BAG5 (BioGRID) [PMID 33961781]; CCDC40 (IntAct/BioGRID) [PMID 27173435]; CDC7 (IntAct/BioGRID) [PMID 27173435]; CIAO2A (BioGRID) [PMID 33961781]; CIB2 (BioGRID) [PMID 33961781]; CRYL1 (IntAct/BioGRID) [PMID 28514442, 33961781]; CUL4B (BioGRID) [PMID 28225217]; D2HGDH (BioGRID) [PMID 33961781]; DEF8 (IntAct/BioGRID) [PMID 28514442, 33961781]; DNAJA1 (BioGRID) [PMID 33961781]; DNAJA2 (BioGRID) [PMID 33961781]; DNAJC7 (IntAct/BioGRID) [PMID 26496610, 28514442, 33957083, 33961781]; DSCAM (IntAct) [PMID 35914814]; DSCR9 (IntAct) [PMID 35914814]; EEF1AKMT3 (BioGRID) [PMID 33961781]; FAM167A (BioGRID) [PMID 33961781]; FBXW5 (BioGRID) [PMID 33961781]; GATD1 (IntAct/BioGRID) [PMID 28514442, 33961781]; GFOD1 (BioGRID) [PMID 26186194].
IFT122 interacts with HNF4A (BIND) [PMID 14988562]; HNRNPL (BioGRID) [PMID 28611215]; HSPB8 (BioGRID) [PMID 33961781]; IARS2 (IntAct/BioGRID) [PMID 28514442]; IFI35 (BioGRID) [PMID 33961781]; IFT140 (IntAct/BioGRID) [PMID 26186194, 27173435, 27932497, 28514442, 29220510, 33961781]; IFT43 (IntAct/BioGRID) [PMID 26186194, 27173435, 27932497, 28514442, 29220510, 33961781]; IFTAP (IntAct/BioGRID) [PMID 26186194, 28514442, 33961781, 35016035]; INF2 (BioGRID) [PMID 33961781]; KLHL14 (BioGRID) [PMID 33961781]; LOXL4 (BioGRID) [PMID 33961781]; NDUFAF3 (IntAct/BioGRID) [PMID 27173435]; NEK7 (IntAct/BioGRID) [PMID 27173435]; NPAS1 (BioGRID) [PMID 33961781]; NTRK1 (BioGRID) [PMID 25921289]; NUDC (IntAct) [PMID 25036637]; NUDCD3 (IntAct) [PMID 25036637]; PFKP (IntAct/BioGRID) [PMID 27173435]; PIH1D1 (BioGRID) [PMID 26186194]; PLEKHG7 (BioGRID) [PMID 33961781]; PPARD (BioGRID) [PMID 33961781]; PPM1M (BioGRID) [PMID 33961781]; PRKN (BioGRID) [PMID 35256949]; PTGES3 (BioGRID) [PMID 33961781, 35271311]; PUDP (BioGRID) [PMID 33961781].
IFT122 interacts with RNF157 (BioGRID) [PMID 33961781]; SDF4 (BioGRID) [PMID 26186194]; SOHLH1 (BioGRID) [PMID 33961781]; SUGT1 (IntAct) [PMID 25036637]; SULT1C4 (BioGRID) [PMID 33961781]; TFPT (BioGRID) [PMID 33961781]; TTC21B (IntAct/BioGRID) [PMID 27173435, 27932497, 29220510]; TUBB (BioGRID) [PMID 33961781]; TULP2 (IntAct/BioGRID) [PMID 28514442, 33961781]; TULP3 (IntAct/BioGRID) [PMID 27173435, 27932497, 28514442, 33187986, 33961781]; UBXN6 (BioGRID) [PMID 33961781]; WDR19 (IntAct/BioGRID) [PMID 26186194, 27173435, 27932497, 28514442, 29220510, 33961781]; WDR35 (IntAct/BioGRID) [PMID 26186194, 27173435, 27932497, 28514442, 29220510, 33961781].
IFT122 is in a complex with IFT140 (IntAct/CORUM) [PMID 14681455, 20889716, 22118932, 23945166, 26498262, 27806291 and 1 more]; IFT43 (IntAct) [PMID 14681455, 22118932, 23945166, 26498262, 27806291, 29272450]; TTC21B (IntAct/CORUM) [PMID 14681455, 20889716, 22118932, 23945166, 26498262, 27806291 and 1 more]; WDR19 (IntAct/CORUM) [PMID 14681455, 20889716, 22118932, 23945166, 26498262, 27806291 and 1 more]; WDR35 (IntAct/CORUM) [PMID 14681455, 20889716, 22118932, 23945166, 26498262, 27806291 and 1 more].